# GATAD2A (GATA zinc finger domain containing 2A)

Organism: Homo sapiens
Source: DoRothEA, low-confidence levels D and E
Confidence scale: A (highest, curated) to E (lowest, predicted from motifs or co-expression)

Confidence E, negative mode of regulation (966):
AAGAB, AAMP, ABCE1, ABCF1, ABCF2, ABL1, ABL2, ACADM, ACTG1, ACTN4, ACVR1B, ADAM15, ADAT3, ADGRG1, ADI1, ADRM1, AEN, AGFG1, AGL, AGPAT5, AIFM2, AKIRIN2, AKT1, ALDH6A1, ALKBH2,
ALYREF, AMD1, ANGPTL4, ANKLE2, ANKRD11, ANXA2, AP3D1, AP5B1, APEX2, APH1A, APMAP, AREL1, ARF1, ARF3, ARF5, ARF6, ARFGAP3, ARFIP2, ARHGAP23, ARHGDIA, ARL8A, ARPC1B, ARPC4, ARPC5L, ASB6,
ASCC2, ASPHD2, ATAD3A, ATAD3B, ATF5, ATP13A1, ATP13A3, ATP6V0A1, ATP6V0A2, ATP6V0B, ATPAF1, ATXN7L3, AXIN1, B4GALT1, B4GALT3, B4GALT5, B4GAT1, BACH1, BAG3, BAG6, BAP1, BAX, BAZ1A, BCAR1, BCCIP,
BCKDHB, BCL3, BCR, BEND3, BID, BIN3, BLOC1S4, BMAL2, BMS1, BOP1, BPHL, BRD4, BRIX1, BRMS1, BRPF1, BTBD8, BTD, BUD23, BYSL, BZW1, BZW2, C11orf24, C19orf48P, C2CD5, CAMSAP1,
CAMTA2, CAP1, CAPN15, CAPZA1, CARM1, CARS1, CASP4, CBARP, CBFB, CC2D2A, CCAR2, CCDC121, CCDC124, CCDC86, CCDC9, CCNDBP1, CCNK, CCT2, CCT6A, CD2BP2, CD44, CDC37, CDC42BPB, CDC42EP1, CDC7,
CDK11B, CDK16, CDK2, CDV3, CEBPG, CEMIP2, CENPB, CEP170B, CETN3, CFL1, CHAF1B, CHD1L, CHD7, CHERP, CHFR, CHIC2, CHMP1A, CHMP4B, CHPF2, CIAO2B, CIAPIN1, CIC, CLCF1, CLEC16A, CLIC1,
CLPTM1L, CLTB, CLUH, CMBL, CMIP, CMTM6, CNOT12, CNOT9, COL4A2, COTL1, COX11, CPSF4, CREB3, CSNK1D, CSNK1G2, CTDP1, CTPS1, CTTN, CTU2, CYBC1, CYP27B1, CYP39A1, DAPK3, DAXX, DAZAP1,
DBN1, DCAF13, DCAF15, DCUN1D5, DDX19A, DDX21, DDX23, DDX31, DDX39A, DDX41, DDX49, DDX51, DDX54, DEGS1, DESI1, DGKD, DHX15, DHX30, DHX33, DHX37, DIAPH1, DKC1, DLGAP4, DNAJB11, DNAJC1,
DNAJC19, DNAJC2, DNAJC5, DNM2, DNMT1, DOHH, DORIP1, DOT1L, DPH2, DPH5, DPM2, DRAM1, DSG3, DUS1L, DUS3L, DUSP19, DUSP23, DUSP7, E2F3, E2F4, EAF1, EBNA1BP2, ECE1, ECE2, EDEM1,
EFHD2, EFTUD2, EHD4, EHMT1, EIF2AK3, EIF2S2, EIF3B, EIF4A3, EIF4G1, EIF5A, EIF5B, EIF6, ELF4, ELK1, ELL, ELOC, EMC8, EMG1, EML3, EML4, ENO1, ENTPD4, ENTPD7, EOLA2, EPHA2,
EPOP, ERN1, ERO1A, ESRRA, ETF1, ETV6, EXOSC4, FADS3, FAF2, FAM20C, FAM89A, FAM91A1, FARP2, FARSA, FARSB, FASN, FASTKD4, FAXDC2, FBL, FBRS, FJX1, FKBP11, FKBP1A, FKRP, FLAD1,
FLII, FLOT1, FMO4, FNDC3B, FNDC4, FOSL1, FOXK2, FRMD8, FTSJ1, FURIN, G3BP1, GAK, GALNT2, GARS1, GART, GCH1, GCLM, GCN1, GIPC1, GIT1, GLRX3, GMEB2, GMPPB, GNAI2, GNB2,
GNG5, GNL2, GNL3, GNPNAT1, GOLGA2, GOLGA3, GORASP1, GORASP2, GOSR2, GPAT4, GPATCH4, GPN2, GPR3, GRAMD1A, GRAMD4, GRK6, GRWD1, GSK3A, GSPT1, GSTA4, GTF2H5, GTPBP1, GTPBP2, GTPBP4, HDAC7,
HDGF, HEATR1, HELZ2, HGS, HIBADH, HIRA, HIVEP3, HK1, HM13, HMGA1, HMGCL, HMGN3, HMGXB3, HNMT, HNRNPA0, HNRNPAB, HNRNPF, HNRNPM, HPRT1, HSF1, HSPA14, HSPA5, HSPA9, IDH3A, IFI16,
IFNGR1, IFNGR2, IFRD2, IFTAP, IGBP1, IL15RA, IL17RA, IL1RAP, IL4R, ILF2, ILF3, IMP4, INO80, INTS5, IPO4, IPPK, IRAK1, IRAK2, ISG20L2, ITGA5, ITPKC, KATNB1, KBTBD3, KCNJ14, KCNK1,
KCTD10, KCTD5, KDM2A, KDSR, KHSRP, KIAA0930, KLF16, KLHDC9, KLHL18, KLHL25, KMT2B, KPNA1, KPNA2, KPNA6, KXD1, LACTB, LARP4B, LDLR, LDLRAD3, LETM1, LIMK1, LIMK2, LIPG, LMNA, LMNB2,
LONP1, LRP8, LRRC41, LRRC42, LRRC59, LRRC8A, LSG1, LSM12, LTBR, LTV1, LYAR, LYN, LYPLA2, LYPLAL1, MACROH2A1, MAD2L2, MAFG, MAK16, MANF, MAOB, MAP1S, MAP2K3, MAP3K6, MAP7D1, MAPK7,
MAPKAPK2, MARCHF3, MARK2, MARK4, MARS1, MCMBP, MED15, MED26, MED27, METRNL, METTL1, METTL25, MEX3A, MFHAS1, MFN2, MFSD12, MGAT1, MICALL1, MIDN, MIER2, MIF, MINDY1, MLF2, MLLT1, MLXIP,
MNT, MOCOS, MOCS2, MPZL1, MRPL14, MRPL4, MRPS12, MRTFA, MRTO4, MSN, MT2A, MTA2, MTCH1, MTHFD1L, MVP, MYBBP1A, MYD88, MYDGF, MYL12A, MYO1E, MYO1G, MYO9B, NACC1, NADK, NAMPT,
NANS, NAT10, NCLN, NDUFB5, NECTIN2, NELFA, NFKB1, NFKBIB, NFKBIE, NFU1, NHERF1, NHP2, NIBAN2, NIFK, NIP7, NIPA2, NKIRAS2, NLE1, NLN, NME1, NNMT, NOB1, NOC2L, NOC4L, NOL10,
NOL6, NOLC1, NOP14, NOP16, NOP2, NOP56, NOP58, NPC1, NPLOC4, NPM3, NR2C2AP, NRAS, NRBF2, NSMF, NSUN2, NT5DC1, NTMT1, NUCLEOLIN, NUDT7, NUMBL, NUP153, NUP188, NUP50, NUP88, NUP93,
NUP98, NUS1, NXT1, OBSL1, ODC1, OGFOD1, OMA1, ORAI1, OSGEPL1, OSMR, P2RY11, PA2G4, PABPC4, PAFAH1B2, PAIP2B, PAK1IP1, PATL1, PCBP1, PCNX3, PCYOX1, PDCD11, PDE12, PDF, PEA15, PEDS1,
PES1, PFDN2, PGAM5, PGK1, PGP, PHC2, PHF5A, PHKB, PHRF1, PI4K2A, PIGP, PIGW, PIM1, PIM3, PINX1, PISD, PITPNA, PITPNB, PITPNM1, PITPNM2, PLEKHB2, PLEKHM1, PLEKHM2, PLEKHN1, PLK3,
PMM2, PNO1, PNP, POLDIP2, POLE3, POLR1A, POLR1C, POLR1G, POLR2A, POLR3D, POLR3E, POLR3GL, POM121C, POR, PPAN, PPARD, PPFIA1, PPM1G, PPME1, PPP1CA, PPP1R14B, PPP1R18, PPP1R9B, PPP4C, PPP6R1,
PPRC1, PRCC, PRDM4, PRELID1, PRICKLE3, PRIMPOL, PRKD2, PRMT2IP, PROSER1, PRPF19, PRPF4, PRR7, PRRC2A, PSMB2, PSMC4, PSMD11, PSMD12, PSMD3, PSMD7, PSME3, PSMG1, PTBP1, PTBP3, PTGES2, PTMA,
PTPN1, PTPN23, PTRH2, PTTG1IP, PUF60, PUM3, PUS1, PUS7, PVR, QSOX2, R3HDM4, RAB11FIP5, RAB1A, RAB35, RAB43, RAB5C, RAB8A, RABGGTB, RAD23A, RAI1, RAN, RANBP1, RANGAP1, RAPGEF1, RARA,
RASA3, RBBP8, RBM15B, RBM17, RBM42, RBM8A, RCC1, RCC2, RELA, RELB, RELL2, RELT, REXO1, RFC2, RFTN2, RGN, RHBDD2, RHBDF2, RHOG, RIN1, RIOK1, RIPK1, RMC1, RMDN2, RMND1,
RNASEH1, RNF126, RNF149, RNF24, RNF4, RNH1, RNPS1, RPL22L1, RPL36A, RPS2, RPS6KA4, RRBP1, RRP1, RRP12, RRP1B, RRP36, RRP7A, RRP9, RRS1, RUNX1, RUVBL1, S100A16, SACK1G, SAMD4B, SARS1,
SART1, SBNO2, SCAF1, SCAF4, SCAMP4, SCO2, SCRN3, SCYL1, SDCBP2, SDHAF4, SEC13, SEC14L2, SEC16A, SEC24A, SEC61A1, SEC61B, SEH1L, SELENBP1, SELENOI, SELENOS, SEMA3F, SEMA4B, SENP3, SEPTIN9, SERPINB8,
SESN2, SET, SETD1A, SF3B2, SF3B4, SGTA, SH2B2, SH3BGRL3, SH3BP2, SH3GL1, SH3RF1, SH3RF3, SHB, SHC1, SHISA5, SIRPA, SLC10A3, SLC11A2, SLC12A7, SLC16A3, SLC1A5, SLC20A1, SLC25A22, SLC25A32, SLC25A44,
SLC27A4, SLC35A2, SLC35A4, SLC35B1, SLC35C1, SLC35F2, SLC35F6, SLC39A1, SLC3A2, SLC50A1, SLC52A2, SLC71A1, SLC71A2, SLC7A1, SLC7A5, SLC8B1, SLC9A1, SLCO4A1, SMARCA4, SMIM12, SMIM20, SMIM30, SMURF1, SMYD5, SNRPA1,
SNRPB, SNRPD1, SNRPF, SOAT1, SOCS4, SPATA2, SPATA2L, SPEN, SPHK1, SPRED3, SPRING1, SPSB1, SRA1, SRC, SRM, SRPK1, SRPRA, SRRT, SRSF4, SRSF9, SSH1, SSRP1, SSU72, ST3GAL1, STAT3,
STK17A, STK40, STRN4, STXBP2, SUCLG2, SURF4, SURF6, SUSD6, SYNGR2, SYVN1, SZRD1, TAF1D, TAGLN2, TAP1, TARS1, TAX1BP3, TBC1D10B, TBC1D2, TBC1D22B, TBC1D25, TBC1D30, TBL2, TBL3, TCAF1, TCAIM,
TCF3, TDG, TEAD4, TET3, TFE3, TGIF1, THOC6, TICAM1, TIMM50, TIMM8A, TINF2, TLCD3A, TLE3, TLNRD1, TM9SF1, TMBIM1, TMED9, TMEM11, TMEM127, TMEM147, TMEM165, TMEM184B, TMEM185B, TMEM208, TMEM214,
TNFAIP1, TNFRSF10A, TNFRSF10D, TNFRSF12A, TNFRSF1A, TNIP1, TNIP2, TOMM34, TOMM40, TOMM5, TOP1, TOR3A, TOX4, TP53, TPM3, TRABD, TRAF3, TRAF7, TRAPPC14, TRIB3, TRIM11, TRIM26, TRIM62, TRIM8, TRIQK,
TRMT6, TRMT61A, TRPC4AP, TSR1, TTLL12, TTYH3, TUBA1C, TUBB4B, TULP4, TWNK, TXLNA, TXNDC11, TYMP, U2AF2, UBALD1, UBALD2, UBAP1, UBAP2L, UBASH3B, UBE2J1, UBE2J2, UBE2M, UBE2N, UBE2O, UBQLN1,
UBTD1, UBTF, UCHL3, UCK2, UPP1, UQCRB, URB1, URB2, USB1, USP10, USP7, UTP15, UTP18, UTP4, VARS1, VASP, VCP, VDR, VIPAS39, VPS16, VPS37B, VPS37C, VPS41, VSIG10, WARS1,
WASHC3, WDR1, WDR4, WDR43, WDR45B, WDR46, WDR55, WDR74, WIZ, XPNPEP1, XPO5, XPO6, YARS1, YDJC, YES1, YKT6, YRDC, YTHDF1, YTHDF2, YWHAH, ZBED4, ZBTB7A, ZC3H18, ZCWPW2, ZDHHC18,
ZDHHC5, ZDHHC9, ZFAND3, ZMIZ1, ZNF513, ZNF593, ZNF598, ZNF672, ZNF787, ZNFX1, ZNRD2, ZNRF2, ZPR1, ZSWIM4, ZUP1, ZYX
